Organism: Homo sapiens
Source: ChEA3 tissue library, urinary
Content: genes co-expressed with the factor in samples of this tissue

Co-expressed genes (300):
LAX1, ITK, CLEC2D, KLRK1, ZBP1, APOBEC3G, SYNRG, IGSF6, MEI1, STK4, KLHL6, ARSG, GPR18, BBIP1, CCR4, CASP8, ZNF264, CCL5, LY9, HELB, ZC3H12D, LAIR1, PTPN7, RNF125, ZNF788P,
GBP4, ZNF470, CD3G, KLRD1, SPN, ARL11, RHOH, CXCR6, CD226, CARINH, CIITA, CFLAR, GPR82, ACAP1, KLRG1, KCNB1, ZNF490, SCML4, MLANA, ZNF562, HLA-DQA1, PYHIN1, CA5B, TMEM236, RP11-58E21.1,
GK5, LINS1, SLAMF6, C12orf76, ZNF506, CNR2, CATSPERB, RP11-386I23.1, LILRA2, CD84, ZNF396, ADGRE2, ZNF611, PAG1, POC1B, HNRNPA1P54, APOBEC3D, PXMP4, DLEU1, TNFRSF17, TIGIT, ZNF26, SLC25A45, AAK1, FAM186A,
XPNPEP3, NLRC3, SFT2D2, CD96, RNF115, ZNF765, SLA2, NEK5, RP11-188C12.2, MRNIP, ZNF430, MYO1F, ZNF774, ESR2, OR7D2, P2RX7, ITGAL, EVI2B, RASGRP4, SLFN12L, KIAA1328, OLA1P3, TLR7, POU5F2, IL10,
ZNF347, INO80C, AKNA, CRLF3, CTSS, CTCFL, HYPK, ZNF549, SLC35A3, LRCH3, ODCP, MS4A2, VAV1, APOL6, ZNF493, CDKL5, ANKRD44, IPCEF1, CCDC125, BTBD7P1, ZNF674, TESPA1, USP8, MTO1, TRABD2A,
REL, KCNA7, SLC26A8, SIDT1, FAM9C, CTD-2521M24.4, SNX20, INPP5B, THEMIS, CTSW, SPIB, TPM3P9, C2orf81, PARP15, GALR1, CYP1A2, DNAJB7, TMEM138, WHAMMP3, CEACAM8, DOCK8, RCSD1, RP11-15G8.1, ZNF37BP, TLR10,
RSKR, RGS13, PTAFR, HOOK3, SP140L, KANSL1, ZNF273, VPS53, RP11-583F2.1, RP11-226E21.4, NCKAP1L, AP4S1, ZNF429, ZNF225, CCR6, CCDC30, LCN15, PEAK1, GFOD2, NPIPB4, JAK3, CRTAM, NIBAN3, PRDM7, CFAP107,
NPFFR1, CTD-2554C21.2, FAM47E, CYB5R5, RP11-307A17.2, PDE12, LRRC25, CD38, RP11-551L14.4, FCRL3, PSTPIP1, ZNF568, METTL8, KIR3DX1, CLN5, EFCAB5, TNFSF14, ZNF321P, KIAA2012, CRACR2A, ZNF345, SLC27A5, IL2RG, SAG, MS4A7,
ZNF487, TMEM182, ERN1, ZNF814, S100PBP, WTIP, OPRD1, ZNF585A, GIMAP2, CCDC122, ZNF548, TTC16, NOPCHAP1, ZFP14, IL12RB1, RAB21, CD2, AVL9, ARL17B, ANKRD36BP2, ZNF793, ALG11, DUSP18, PDE6A, LRRC74B,
CASP10, LCP2, RNF222, RAD51D, HVCN1, ZNF546, AC002400.1, SNX29P2, RP11-111M22.2, CD28, SCIMP, PCDHGA8, MEFV, RP11-169L17.3, SLC24A4, GBP5, TPTE2P2, RP11-74M13.4, FAM241A, CHRM5, NEDD4, CATSPER2, TCEANC2, ZNF891, C3orf62,
C2orf92, TCF23, A1BG, SIGLEC10, C5AR2, TRAF3IP3, CCDC32, CYB5R4, RP11-10O17.1, ZNF665, ZNF426, ELMOD3, CCDC90B, ZNF8, GTF2IP7, AC063976.7, MYCBPAP, WDPCP, SERPINA10, PLA2G2D, RPAP2, GPR65, ALOX12P2, SAMD3, FAM221A,
FYB1, ABHD18, MAP4K1, SHISAL2A, GPR157, CSF2RA, KYNU, ZNF675, PIK3CG, FRRS1L, MYH7B, SAR1B, ZBTB8B, FRK, HERC4, SOD2, CSPG4P12, SSTR2, SLC25A16, DMAC2L, RP1-168P16.3, TSSC2, GRK3, GRAP2, ZNF519

Transcription factor: IKZF3 (IKAROS family zinc finger 3)
